P-type calcium transporter activity involved in regulation of postsynaptic cytosolic calcium ion concentration
Canis lupus familiaris, Gene Ontology annotations

A calcium-transporting P-type ATPase activity involved in regulation of postsynaptic cytosolic calcium ion concentration.

Identifier: GO:1905059
Synonyms: ATP phosphohydrolase (Ca2+-transporting) involved in regulation of postsynaptic cytosolic calcium ion concentration; ATPase-coupled calcium ion transmembrane transporter activity involved in regulation of postsynaptic cytosolic calcium levels; Ca(2+)-transporting ATPase activity involved in regulation of postsynaptic cytosolic calcium ion concentration; Ca2+-pumping ATPase activity involved in regulation of postsynaptic cytosolic calcium ion concentration; Ca2+-transporting ATPase activity involved in regulation of postsynaptic cytosolic calcium ion concentration; calcium transporting ATPase activity involved in regulation of postsynaptic cytosolic calcium ion concentration
Parent terms: is a P-type calcium transporter activity
Aspect: molecular function
Evidence codes: IEA electronic annotation

Genes annotated directly (1):
- ATP2B2 (ATPase plasma membrane Ca2+ transporting 2): enables, IEA
